Organism: Gallus gallus
Source: Gene Ontology annotations
Aspect: biological process
Evidence codes: IEA electronic annotation; IEP expression pattern

Genes annotated directly (1):
- PROX1 (prospero homeobox 1): involved in, IEP PMID:11789987; IEA

Genes annotated directly: involved in, IEA (4):
PROM1, DLL1, CRB1, LRP5

Further genes annotated to more specific terms (18):
ACHE, CRB2, DSCAM, DSCAML1, FOXN4, HIPK2, LHX1, MEGF11, PTF1A, RORB, SAMD7, SDK1, SDK2, SHH, THY1, TSPAN12, WNT2B, ZHX2

GO term: retina morphogenesis in camera-type eye
The process in which the anatomical structure of the retina is generated and organized.
Identifier: GO:0060042
Synonyms: retina morphogenesis in camera-style eye; retinogenesis
Parent terms: is a anatomical structure morphogenesis; part of camera-type eye morphogenesis; part of retina development in camera-type eye
Child terms with annotated genes: retina layer formation (12); retinal bipolar neuron differentiation (1); embryonic retina morphogenesis in camera-type eye (4); camera-type eye photoreceptor cell differentiation (9)
